BIOCARTA_HSWI_SNF_PATHWAY
Homo sapiens, MSigDB 2026.2.Hs, BioCarta pathways

Chromatin Remodeling by hSWI/SNF ATP-dependent Complexes

Members (12):
ACTB, ARID1A, GTF2A1, NF1, NR3C1, SMARCA4, SMARCB1, SMARCC1, SMARCC2, SMARCD1, SMARCE1, TBP
